Phenotype: survival rate in stationary phase: decreased
Species: Candida albicans SC5314
Database: Candida Genome Database phenotype annotations
Description: The rate of survival in liquid stationary phase cultures.

Genes whose perturbation gives this phenotype (19):
- GPC1: null, homozygous diploid, classical genetics PMID:38072057
- CAALFM_CR02510WA (uncharacterized protein): null, homozygous diploid, classical genetics PMID:17555439
- SUN41 (putative glucosidase): null, homozygous diploid, classical genetics PMID:17555439
- RTG3 (Rtg3p): null, homozygous diploid, classical genetics PMID:17555439
- CAALFM_C104560WA (ubiquitin-protein ligase): null, homozygous diploid, classical genetics PMID:17555439
- CAALFM_CR02120CA (uncharacterized protein): null, homozygous diploid, classical genetics PMID:17555439
- BCR1 (transcription factor BCR1): null, homozygous diploid, classical genetics PMID:17555439
- CAS4 (Cas4p): null, homozygous diploid, classical genetics PMID:17555439
- UME7 (DNA-binding transcriptional regulator): null, homozygous diploid, classical genetics PMID:17555439
- CAALFM_C202630WA (uncharacterized protein): null, homozygous diploid, classical genetics PMID:17555439
- SEF1 (Sef1p): null, homozygous diploid, classical genetics PMID:17555439
- GAL4 (galactose-responsive transcription factor): null, homozygous diploid, classical genetics PMID:17555439
- ZCF17 (Zcf17p): null, homozygous diploid, classical genetics PMID:17555439
- LYS142 (Lys142p): null, homozygous diploid, classical genetics PMID:17555439
- ATP2 (F1F0 ATP synthase subunit beta): null, homozygous diploid, classical genetics PMID:29875745
- WSC1 (Wsc1p): null, homozygous diploid, classical genetics PMID:17555439
- STP4 (Stp4p): null, homozygous diploid, classical genetics PMID:17555439
- ZCF28 (Zcf28p): null, homozygous diploid, classical genetics PMID:17555439
- MRR2 (Mrr2p): null, homozygous diploid, classical genetics PMID:17555439
